fibrochondrogenesis
Homo sapiens, Rat Genome Database disease ontology annotations

An osteochondrodysplasia that is characterized by shortened long bones in the arms and legs that are unusually wide at the ends, flattened vertebrae with a characteristic pinched or pear shape, and a very narrow chest in infants with short, wide ribs and a round and prominent abdomen.

Identifier: DOID:0060465
Parent terms: is a osteochondrodysplasia; is a Facies; is a Multiple Abnormalities; is a Dwarfism
Child terms with annotated genes: fibrochondrogenesis 1 (1); fibrochondrogenesis 2 (1)
Evidence codes: EXP inferred from experiment; IAGP association of genotype and phenotype

Genes annotated directly (2):
- COL11A1 (collagen type XI alpha 1 chain): EXP from CTD; IAGP from ClinVar; IAGP from ClinVar PMID:21035103; 1 more
- COL11A2 (collagen type XI alpha 2 chain): EXP from CTD
